# MP_DECREASED_OSTEOBLAST_CELL_NUMBER

Organism: Mus musculus
Source: MSigDB 2026.2.Mm, Mammalian Phenotype Ontology

reduction in the number of skeletogenic cells that secrete osteoid, are capable of producing mineralized (hydroxyapatite) matrix, are located adjacent to or within osteoid tissue, and arise from the transformation of a preosteoblast cell

Members (45):
- Adipoq (adiponectin, C1Q and collagen domain containing)
- Akr1a1 (aldo-keto reductase family 1, member A1)
- Atp6v1h (ATPase, H+ transporting, lysosomal V1 subunit H)
- Bgn (biglycan)
- Bmncr (bone marrow associated noncoding RNA)
- Cthrc1 (collagen triple helix repeat containing 1)
- Dmp1 (dentin matrix protein 1)
- Dpp3 (dipeptidylpeptidase 3)
- Esr1 (estrogen receptor 1 (alpha))
- Fblim1 (filamin binding LIM protein 1)
- Fgfr2 (fibroblast growth factor receptor 2)
- Fgfr3 (fibroblast growth factor receptor 3)
- Fos (Fos proto-oncogene, AP-1 transcription factor subunit)
- Fzd9 (frizzled class receptor 9)
- Gnptab (N-acetylglucosamine-1-phosphate transferase, alpha and beta subunits)
- Ibsp (integrin binding sialoprotein)
- Idh2 (isocitrate dehydrogenase 2 (NADP+), mitochondrial)
- Ifngr1 (interferon gamma receptor 1)
- Igf2 (insulin-like growth factor 2)
- Ihh (Indian hedgehog)
- Il6st (interleukin 6 signal transducer)
- Irs1 (insulin receptor substrate 1)
- Itgb1bp1 (integrin beta 1 binding protein 1)
- Jam2 (junction adhesion molecule 2)
- Kl (klotho)
- Lrp5 (low density lipoprotein receptor-related protein 5)
- Mia3 (MIA SH3 domain ER export factor 3)
- Mmp2 (matrix metallopeptidase 2)
- Mtnr1a (melatonin receptor 1A)
- Npy4r (neuropeptide Y receptor Y4)
- Plekhm1 (pleckstrin homology and RUN domain containing M1)
- Pth (parathyroid hormone)
- Pthlh (parathyroid hormone-like peptide)
- Rassf2 (Ras association (RalGDS/AF-6) domain family member 2)
- Runx2 (runt related transcription factor 2)
- Runx3 (runt related transcription factor 3)
- Scube2 (signal peptide, CUB domain, EGF-like 2)
- Siglec15 (sialic acid binding Ig-like lectin 15)
- Slc30a5 (solute carrier family 30 (zinc transporter), member 5)
- Snx10 (sorting nexin 10)
- Sparc (secreted acidic cysteine rich glycoprotein)
- Tgfb1 (transforming growth factor, beta 1)
- Tnni2 (troponin I, skeletal, fast 2)
- Wdr4 (WD repeat domain 4)
- Wwox (WW domain-containing oxidoreductase)

Exact source: MP:0004989
